# Purine metabolism

Organism: Homo sapiens
Source: Harmonizome dataset Reactome Pathways 2014
Set type: pathway

The chemical reactions and pathways involving one of a family of organic molecules consisting of a purine base covalently bonded to a sugar ribose (a ribonucleoside) or deoxyribose (a deoxyribonucleoside). (Gene Ontology, GO_0042278)

Genes (33):
- XDH (xanthine dehydrogenase)
- DCK (deoxycytidine kinase)
- PPAT (phosphoribosyl pyrophosphate amidotransferase)
- APRT (adenine phosphoribosyltransferase)
- AMPD1 (adenosine monophosphate deaminase 1)
- PNP (purine nucleoside phosphorylase)
- GART (phosphoribosylglycinamide formyltransferase, phosphoribosylglycinamide synthetase, phosphoribosylaminoimidazole synthetase)
- ADSS1 (adenylosuccinate synthase 1)
- NT5C2 (5'-nucleotidase, cytosolic II)
- PFAS (phosphoribosylformylglycinamidine synthase)
- AMPD2 (adenosine monophosphate deaminase 2)
- HPRT1 (hypoxanthine phosphoribosyltransferase 1)
- ADSL (adenylosuccinate lyase)
- MAPDA (N6-Methyl-AMP deaminase)
- ADK (adenosine kinase)
- IMPDH2 (inosine monophosphate dehydrogenase 2)
- NT5C1A (5'-nucleotidase, cytosolic IA)
- ADSS2 (adenylosuccinate synthase 2)
- CAT (catalase)
- GMPR (guanosine monophosphate reductase)
- GDA (guanine deaminase)
- ATIC (5-aminoimidazole-4-carboxamide ribonucleotide formyltransferase/IMP cyclohydrolase)
- NT5C1B (5'-nucleotidase, cytosolic IB)
- ADA (adenosine deaminase)
- AMPD3 (adenosine monophosphate deaminase 3)
- DGUOK (deoxyguanosine kinase)
- GPX1 (glutathione peroxidase 1)
- GMPR2 (guanosine monophosphate reductase 2)
- GMPS (guanosine monophosphate synthase)
- NT5E (5'-nucleotidase ecto)
- PAICS (phosphoribosylaminoimidazole carboxylase and phosphoribosylaminoimidazolesuccinocarboxamide synthase)
- NT5C (5', 3'-nucleotidase, cytosolic)
- IMPDH1 (inosine monophosphate dehydrogenase 1)

Link: http://www.reactome.org/PathwayBrowser/#/R-HSA-73847
